Organism: Homo sapiens
Source: Harmonizome dataset GO Cellular Component Annotations 2023
Set type: cellular component
Association: gene-cellular component associations from curated gene annotations
Measurement: association by literature curation

Genes (7):
RAMP2, GPR156, GABBR1, RAMP3, GRM1, CALCRL, GABBR2

Gene list: G protein-coupled receptor dimeric complex
A protein complex that contains two G-protein coupled receptors. (Gene Ontology, GO_0038037)
Link: http://amigo.geneontology.org/amigo/term/GO:0038037
